endoplasmic reticulum lumen (GO:0005788)
Caenorhabditis elegans, WormEnrichr library GO Cellular Component AutoRIF

Set type: genes linked to the term through PubMed papers that mention both

Genes (26):
alfa-1, algn-8, apy-1, atf-6, cdc-48.1, cdc-48.2, cnx-1, crt-1, csq-1, hsp-3, hsp-4, itr-1, mig-23, mogs-1, nstp-10, ntp-1, pdi-2, pdi-3, pek-1, pgp-3, sel-12, ser-1, smo-1, uda-1, unc-68,
xbp-1
